Myotis montivagus: curated Gene Ontology annotations
Source: UniProt-GOA
Evidence codes: ISS sequence or structural similarity

mitochondrial inner membrane (cellular component, GO:0005743)
- MT-CYB (Cytochrome b): located in, ISS
